PMC316957__F9
Homo sapiens, Harmonizome dataset PFOCR Pathway Figure Associations 2024

How ECSIT may participate in Toll/IL-1 signaling (Pathway Figure Optical Character Recognition, )

Study: PMC316957
Link: https://pfocr.wikipathways.org/figures/PMC316957__F9.html
Set type: pathway
Association: protein-pathway associations extracted from figures in published literature
Measurement: association by literature curation

Genes (7):
- ECSIT (ECSIT signaling integrator)
- MYD88 (MYD88 innate immune signal transduction adaptor)
- TNF (tumor necrosis factor)
- TRADD (TNFRSF1A associated via death domain)
- TRAF2 (TNF receptor associated factor 2)
- TRAF5 (TNF receptor associated factor 5)
- TRAF6 (TNF receptor associated factor 6)
